Human papillomavirus type 59 ORF putative E7
Homo sapiens, Enrichr library Virus-Host PPI P-HIPSTer 2020

Set type: human proteins that interact, or are predicted to interact, with a virus or viral protein
Resource: http://phipster.org/

Genes (25):
- ARHGEF4 (Rho guanine nucleotide exchange factor 4)
- ATM (ATM serine/threonine kinase)
- BRCA1 (BRCA1 DNA repair associated)
- CCNB1 (cyclin B1)
- EGFR (epidermal growth factor receptor)
- ELAVL1 (ELAV like RNA binding protein 1)
- EZR (ezrin)
- FN1 (fibronectin 1)
- GRB2 (growth factor receptor bound protein 2)
- ITGA4 (integrin subunit alpha 4)
- MSN (moesin)
- RB1 (RB transcriptional corepressor 1)
- RBL1 (RB transcriptional corepressor like 1)
- RBL2 (RB transcriptional corepressor like 2)
- SQSTM1 (sequestosome 1)
- SRC (SRC proto-oncogene, non-receptor tyrosine kinase)
- STAT1 (signal transducer and activator of transcription 1)
- STAT3 (signal transducer and activator of transcription 3)
- SUMO1 (small ubiquitin like modifier 1)
- SUMO2 (small ubiquitin like modifier 2)
- TARS1 (threonyl-tRNA synthetase 1)
- TUBB (tubulin beta class I)
- UBD (ubiquitin like modifier D)
- VARS1 (valyl-tRNA synthetase 1)
- VCAM1 (vascular cell adhesion molecule 1)
